Organism: Rattus norvegicus
Source: miEAA, GO Annotations indirect mature

microRNAs (3):
- rno-miR-181d-3p
- rno-let-7a-5p
- rno-miR-1-3p

microRNA set: regulation of response to tumor cell (GO:0002834)
